# aorta development (GO:0035904)

Organism: Mus musculus
Source: miEAA, GO Annotations indirect mature

microRNAs (107):
mmu-let-7b-5p, mmu-let-7e-5p, mmu-miR-106b-5p, mmu-miR-10a-5p, mmu-miR-10b-5p, mmu-miR-1187, mmu-miR-1195, mmu-miR-1198-5p, mmu-miR-1199-5p, mmu-miR-124-3p, mmu-miR-125b-2-3p, mmu-miR-129-1-3p, mmu-miR-129-2-3p, mmu-miR-136-5p, mmu-miR-138-5p, mmu-miR-141-3p, mmu-miR-148a-3p, mmu-miR-148b-3p, mmu-miR-150-5p, mmu-miR-152-3p, mmu-miR-155-5p, mmu-miR-17-5p, mmu-miR-181a-5p, mmu-miR-181b-5p, mmu-miR-181c-5p,
mmu-miR-181d-5p, mmu-miR-1843a-5p, mmu-miR-1843b-5p, mmu-miR-1896, mmu-miR-1933-3p, mmu-miR-193a-3p, mmu-miR-193b-3p, mmu-miR-19b-3p, mmu-miR-200a-3p, mmu-miR-218-5p, mmu-miR-223-3p, mmu-miR-224-5p, mmu-miR-24-3p, mmu-miR-297a-5p, mmu-miR-297b-5p, mmu-miR-297c-5p, mmu-miR-29a-3p, mmu-miR-29b-3p, mmu-miR-301b-3p, mmu-miR-3057-5p, mmu-miR-3064-3p, mmu-miR-3064-5p, mmu-miR-3065-5p, mmu-miR-3066-5p, mmu-miR-3074-2-3p,
mmu-miR-3075-5p, mmu-miR-3085-3p, mmu-miR-3089-5p, mmu-miR-30e-5p, mmu-miR-3109-3p, mmu-miR-324-3p, mmu-miR-329-3p, mmu-miR-339-5p, mmu-miR-340-5p, mmu-miR-344f-5p, mmu-miR-3470a, mmu-miR-3473d, mmu-miR-34b-5p, mmu-miR-362-3p, mmu-miR-377-3p, mmu-miR-3971, mmu-miR-425-5p, mmu-miR-431-5p, mmu-miR-434-3p, mmu-miR-453, mmu-miR-455-3p, mmu-miR-466a-5p, mmu-miR-466d-5p, mmu-miR-466e-5p, mmu-miR-466f-3p,
mmu-miR-466i-3p, mmu-miR-466i-5p, mmu-miR-466k, mmu-miR-466l-5p, mmu-miR-466p-5p, mmu-miR-504-5p, mmu-miR-5101, mmu-miR-5103, mmu-miR-511-3p, mmu-miR-5135, mmu-miR-541-5p, mmu-miR-543-3p, mmu-miR-546, mmu-miR-592-5p, mmu-miR-654-3p, mmu-miR-665-3p, mmu-miR-668-3p, mmu-miR-669d-5p, mmu-miR-669e-5p, mmu-miR-669n, mmu-miR-674-5p, mmu-miR-677-5p, mmu-miR-688, mmu-miR-706, mmu-miR-709,
mmu-miR-764-3p, mmu-miR-7a-5p, mmu-miR-7b-5p, mmu-miR-804, mmu-miR-871-5p, mmu-miR-878-3p, mmu-miR-9-5p
